GO term: chaperone-mediated protein complex assembly
Species: Saccharomyces cerevisiae S288C
Database: Gene Ontology annotations
Description: The aggregation, arrangement and bonding together of a set of components to form a protein complex, mediated by chaperone molecules that do not form part of the finished complex.
Identifier: GO:0051131
Synonyms: cellular chaperone-mediated protein complex assembly; protein complex assembly, multichaperone pathway
Parent terms: is a protein-containing complex assembly
Aspect: biological process
Evidence codes: IBA biological aspect of ancestor; IDA direct assay; IEA electronic annotation; IGI genetic interaction; IMP mutant phenotype; IPI physical interaction; ISS sequence or structural similarity

Genes annotated directly (12):
- BCS1 (bifunctional AAA family ATPase chaperone/translocase BCS1): involved in, IMP PMID:10508156
- DMO2 (Dmo2p): involved in, IMP PMID:39753782
- HSP10 (Hsp10p): involved in, IMP PMID:7913473
- HSP60 (chaperone ATPase HSP60): involved in, IMP PMID:2645524
- IRC25 (Irc25p): involved in, IGI with POC4 (has output proteasome core complex) PMID:17707236; IMP (has output proteasome core complex) PMID:17707236; IPI with POC4 PMID:18278055
- PET100 (Pet100p): involved in, IPI with COX9, COX8, COX7 PMID:15507444; IBA
- PIM1 (ATP-dependent Lon protease PIM1): involved in, IGI with AFG3 PMID:8810243; IGI with YTA12 PMID:8810243; IEA
- POC4 (Poc4p): involved in, IGI with IRC25 (has output proteasome core complex) PMID:17707236; IMP (has output proteasome core complex) PMID:17707236; IPI with IRC25 PMID:18278055
- SBA1 (Hsp90 cochaperone SBA1): involved in, IBA
- TCM62 (Tcm62p): involved in, ISS PMID:9822678
- YDJ1 (type I HSP40 co-chaperone YDJ1): involved in, IDA PMID:10811660
- ZIM17 (Zim17p): involved in, IBA
